ANAC087 (AT5G18270)
Arabidopsis thaliana, AGRIS AtRegNet

Confirmed direct targets, PMID 25533953 (4):
- HCT (hydroxycinnamoyl-CoA shikimate/quinate hydroxycinnamoyl transferase)
- C4H (cinnamate-4-hydroxylase)
- 4CL1 (4-coumarate:CoA ligase 1)
- PHB (Homeobox-leucine zipper family protein / lipid-binding START domain-containing protein)
